Organism: Mus musculus
Source: Enrichr library MGI Mammalian Phenotype Level 4 2024
Set type: genes associated with a phenotype
Resource: http://www.informatics.jax.org/

Genes (40):
Adgrf3 Allc Cfap276 Cfap68 Cfap90 Ddx19b Dnah10 Drc11 EDDM3A Erich2 FAM209A Fbxw5 Fscb Hdgfl1 Hmgcs2 Iqub Mageb1 Nlrp2 Npl Nt5c1b Oas1b Pbk Pdk1 Pithd1 Pkd1l2
Polr1a Ppp1r42 Pramex1 Saxo4 Slfnl1 Socs4 Spata24 Spz1 Sting1 Tmem114 Tmem97 Trim36 Trpm3 Tspan4 TUBA3C

Set: Reproductive System Phenotype MP:0005389
